# regulation of transcription from RNA polymerase II promoter in response to oxidative stress (GO:0043619)

Organism: Rattus norvegicus
Source: miEAA, GO Annotations indirect mature

microRNAs (8):
- rno-let-7d-5p
- rno-miR-29b-1-5p
- rno-let-7a-5p
- rno-miR-107-3p
- rno-miR-494-3p
- rno-miR-206-3p
- rno-let-7e-5p
- rno-miR-433-3p
